giant axonal neuropathy 1
Xenopus laevis, Alliance of Genome Resources disease annotations

An axonal neuopathy that is characterized by progressive motor and sensitive peripheral, central nervous system neuropathy, with axonal loss and giant axonal swellings filled with neurofilaments, and has material basis in autosomal recessive inheritance of homozygous or compound heterozygous mutation in the gigaxonin (GAN) gene on chromosome 16q23.

Identifier: DOID:0090068
Synonyms: GAN1; giant axonal neuropathy 1 (GAN1); giant axonal neuropathy 1, autosomal recessive; giant axonal neuropathy, autosomal recessive
Parent terms: is a autosomal recessive disease; is a Giant Axonal Neuropathy
Evidence codes: IEA electronic annotation

Associated genes (2):
- gan.S (gigaxonin S homeolog): implicated via orthology, IEA based on GAN (Hsa)
- gan.L (gigaxonin L homeolog): implicated via orthology, IEA based on GAN (Hsa)
